# resistance to Dio-9

Organism: Schizosaccharomyces pombe
Source: PomBase single-locus phenotype annotations

An increased chemical resistance phenotype observed in the vegetative growth phase of the life cycle in which cells grow in the presence of a higher concentration of the antibiotic Dio-9 than normal.

Genes whose perturbation gives this phenotype (1):
- pma1 (P3-type proton ATPase Pma1): pma1-1 (amino_acid_mutation, Not assayed or wild type, cell growth assay) PMID:2832071; pma1- (unknown, Not assayed or wild type, cell growth assay) PMID:2878925

Identifier: FYPO:0001431
Synonyms: resistance to DIO 9; resistance to Dio-9 during vegetative growth; resistant to Dio-9
Parent terms: is a increased resistance to chemical during vegetative growth
